Gene list: Chromosome 16 uniparental disomy
Species: Homo sapiens
Database: Enrichr library Rare Diseases AutoRIF Gene Lists
Set type: genes associated with a disease
Resource: https://amp.pharm.mssm.edu/geneshot/

Genes (30):
TRIO, FOXF1, ZNF597, PTER, SFTPB, GALNS, CPM, FANCA, ESRP1, WWOX, BBS2, MLYCD, MOK, CDH1, IFT140, HP, SLX4, FA2H, FTO, ABCA3, ORC6, ADM, GAA, SNRPN, MTOR,
AFP, SLC6A2, RPGRIP1L, FAM50B, RB1
